# TG(20:4(8Z,11Z,14Z,17Z)/o-18:0/20:4(8Z,11Z,14Z,17Z))

Organism: Homo sapiens
Source: Harmonizome dataset HMDB Metabolites of Enzymes
Set type: metabolite
Association: protein-metabolite associations by manual literature curation
Measurement: association by literature curation

Genes (34):
APOA1, APOA4, APOA5, APOB, APOC3, APOE, CD36, CEL, CES1, CETP, CPT1A, CPT1B, CPT2, DGAT1, DGAT2, LIPA, LIPC, LIPE, LIPF, LIPG, LPL, MGLL, MOGAT1, MOGAT2, MOGAT3,
MTTP, P4HB, PLB1, PNLIP, PNLIPRP1, PNLIPRP2, PNPLA3, PNPLA4, SLC27A1

Link: http://www.hmdb.ca/metabolites/HMDB55681
